Organism: Homo sapiens
Source: ChEA3 tissue library, other lower GI
Content: genes co-expressed with the factor in samples of this tissue

Co-expressed genes (300):
RP11-611L7.2 C18orf54 MSANTD3-TMEFF1 RP11-478C6.6 NUDT21 PLK4 NUCKS1 ZNF354C AC008914.1 ZNF730 DSCC1 CTD-2623N2.3 SLC25A36 NHS RP11-210N13.1 ZNF726 HECTD2 EPM2AIP1 ZNF300 CTD-2561J22.2 SRSF10 XPO1 RP11-724O16.1 ZNF849P RBBP4
UBE2FP3 USP1 ZNF367 IFT80 SET ADAMTS20 RANP4 ZNF887P BNIP3P17 DEK EFCAB7 SLC25A40 MTX3 ZNF117 TTK B3GALNT1 BCLAF1 ZDHHC17 SFPQ CNTNAP3P1 TIA1 BBS10 CGGBP1 RP11-678L1.1 PSIP1
NAP1L3 U2SURP NFYB AP1S2 NAP1L1 MTPN SYCP2 ZNF833P TMEFF1 G2E3 FAM76B TAS2R10 ZNF92 HNRNPH1 CCDC14 TRIM60P18 CPSF6 CEP85L MYEF2 TMEM123 HLTF ZFP1 TMEM263 BMI1 CNOT7
LIN9 ZNF572 FANCL TIMM9P2 PHF6 AC073415.2 PPP4R4 HMGN1 MSTN PARPBP GOLGA8CP FGFR1OP2 SNX6P1 SMARCAD1 PRPF40A DCAF17 ZRANB2 CENPI TTC14 NXT2 GTF2A1 FBXL21P CASD1 SUV39H2 TIGD7
RBM26 ETAA1 SMIM17 QKI SLC22A16 MYBL1 PABPC4L GNPDA2 RP11-562I5.1 EIF3EP1 POLI RP11-258C19.4 FBXO5 CTD-2062F14.2 VN1R108P GEN1 ELMOD2 PABPC1P7 RP11-255H23.5 GASK1B YWHAZP4 ZFP2 TAS2R20 KIF14 TRUB1
FIGNL1 RP11-478C6.5 RUMY4 DCAF16 RP13-210D15.8 RP11-390G14.1 THOC1 RP3-468K18.6 PMP2 SPATA2P1 RP11-242D8.2 ZNF781 IMPACT FOXD4L5 SLC22A15 RP11-458F8.1 ZNF770 CYYR1 C1GALT1P1 CUL5 SRSF1 FANCB RP3-408N23.4 TCERG1 ZNF326
CATSPERE NOXRED1 RP11-144O23.8 E2F7 NUF2 MBLAC2 YAP1 CBFB ZBTB33 RP11-562I5.2 GPR180 GPM6B ARL15 ZNF878 TMEM170B PTAR1 NEDD1 GXYLT1 MIS18BP1 ZNF107 TMPRSS11CP HFM1 CCNJ PDC TAF5
KIF11 ANP32E CCNA2 VN1R81P DCUN1D4 GOLGA8J ZFP69B DPY19L1 DCD NDUFAF4P3 FAM13B ZNF729 OSTCP1 ERGIC2 RP11-686D22.3 ZNF680 RP11-454L9.2 ZNF711 SYNCRIP ATG4C RP11-586E1.1 RP11-797H7.1 SEPTIN14 PCNP KIF20B
LRRC70 RP5-966M1.5 RP11-517P14.7 SEPTIN7 RP3-382I10.7 B3GLCT RAD23B RP11-526D8.11 POT1 DNA2 ZBTB6 CMTR2 TFAM SMC4 BORA ZBED8 IPO7 SAMTOR AZIN1 TRAPPC13 PURG POLE2 NECAB1 HMGB1 ZBTB26
MANEA FAR1 FUBP1 FBXO11 TMPO ST6GAL2 SMIM13 RFX3 CCNE2 BNIP3P39 PNISR KBTBD7 ERVFRD-3 SCML2P2 TSLIG3B RBAK ELOVL4 AC026369.1 PDIK1L RP11-30L15.4 RP11-379B18.1 LZTFL1 BIVM SUZ12 CDC7
HAUS6 TMTC3 MARCKS MZT1 MIB1 GAS2 TAF1A GOPC CTC-471J1.10 ZNF624 INTS2 RP1-7G5.5 SMAD5 MT-ATP8 CIP2A ALG6 CTD-2542C24.14 DPY19L2P1 ZNF25 GABPA RWDD4 SPCS3 SPIN4 ASNSP3 RP11-326C3.16
SRP9 APPL1 RP11-397J20.1 FGF8 RP11-420K14.3 RNF146 ZMYM1 VPS26A ZFP69 WSB1 INTS6L TLCD4-RWDD3 FMR1 POLR2KP1 SOCS4 RP11-746P2.3 CARF CCDC82 NHLRC3 RFC3 RCBTB2 UBE2Q2 PTGES3P2 MTBP PURB

Transcription factor: ZNF732 (zinc finger protein 732)
